ASCL1 (achaete-scute family bHLH transcription factor 1)
Homo sapiens, ChEA3 tissue library, retina

Content: genes co-expressed with the factor in samples of this tissue

Co-expressed genes (300):
MYB MAB21L1 DENND11 GLI3 FAM184B AIF1L ZNF704 LGR4 HEYL PTPRZ1 ILDR2 FBXW7 SOX4 SORCS1 EPHB2 STON1 PLPPR1 MOB3B NEUROG2 LRRTM2 MAGI1 NCAM1 SOX2 ZNF300 CYP4F25P
NR2E1 RORB NES PROKR1 HECTD2 TTC14 NWD2 LHX9 MTERF2 BHLHE22 CXXC4 ARHGEF26 TMTC2 LRRN3 ZNF248 RBM5 MARCKS TFDP2 CREBZF TIA1 PRDM13 ZFP62 SF3B1 CCDC88A TRIM67
CSRNP3 RPL12P30 CTD-2195M15.1 CLK1 RSPO2 L1TD1 GPM6A KIT GRIP1 ZNF84 ZNF662 ZEB2 CUX2 RP11-480N24.4 MRPL9P1 NSG2 MPPED2 FABP7 PNISR CCDC14 PRRT4 C2CD5 DAPK1 PTPRD PLXNC1
ADGRL2 GTF2IRD2B TMEM218 DMTF1 WDR19 AP002530.2 SYT6 ZNF117 SENP7 ART3 SCN3A RIPOR2 SLCO5A1 OLFML2B ARHGEF19 NKTR ANKRD20A2P NEUROD4 C11orf87 ZNF300P1 PURG DPY19L2 EPC2 ZNF3 UHRF2
BACH2 SLC25A27 SCN2A EML4 PHIP GRIN3A POU3F2 SRGAP3 RP11-488L18.6 ERV3-1 PAX6 RP11-195B21.3 CREB1 CLVS1 PLXNA2 MED13L CELF2 STAG3 UBR5 THSD7A TFAP2B MSL2 PCGF3 EEPD1 P2RY1
ARHGAP21 ADGRL3 VASH2 ZNF454 HNRNPH1 CNOT2 RP11-3B12.4 CRIP3 CR848007.2 KMT5B AGAP4 CCDC34 PCDHB15 SFPQ MEIS1 CLK4 PTPRO MVB12B CPSF6 ZBTB10 SULT1C4 TRIM24 BCHE NSD3 NRARP
TRMT13 RBM4B NAA16 MED23 SNRPGP10 MAEL CRACD MTERF4 GTF2IP1 SORCS2 PHF20L1 CADM3 SREK1 LRP6 PRDM1 TRIM71 MED28 ADGRA1 TRDMT1 SNCAIP GRIK2 ZNF385D TRIM13 EPC1 MEX3A
ANKRD20A1 STOX2 ZNF140 USP47 DLL1 MAP3K7 ANAPC4 RIMS3 HP1BP3 EFCAB7 PAN3 ZNF596 C9orf72 FUBP1 DTX4 TTC21B ZNF311 RNPC3 GRIA4 PTMA LSM11 FRYL KIDINS220 ZNF608 MAML1
FUT9 SEMA6A KLF12 RIMKLB EPHA5 TOP2B PTF1A ZKSCAN7 KALRN CGGBP1 P2RY12 OGA CTD-2517O10.5 ADHFE1 UBXN7 TTC23L STAG1 TNKS NR2C2 PPIEL PRDM10 CGN WDR48 KDR RASA4
PGAP1 ADAM1A GATB U2SURP TMTC4 C2orf68 ZNF354C ADGRB3 SEPSECS SCYL3 PPWD1 ZSWIM5 LRRTM3 ZNF292 CTD-2057J6.2 RNF144A POGZ RP4-665N4.4 SSBP2 ADGRA3 KLHL7 CIB4 OR9K1P ZHX2 PCDHB12
ARGLU1 MAPK8 RBPJ CEP41 ZC3H12C EMSY DCAF16 NRCAM FAM110B COMMD3 HNRNPDL CHD7 RP11-798K23.5 RFX3 RIMBP2 PLEKHA1 FAT3 FEZF2 EZH2 MDGA1 IGSF9B AMER2 B3GLCT SUPT20H CNTRL
PHTF1 YTHDC1 ANKRD10 LDB1 HES5 PDE7A CDH12P2 CASTOR3P PTPRG ANGPTL1 FOXN4 ZSCAN23 RBM12B MIR1915HG NSD1 DCTN4 SAMTOR PCDHB3 FNBP1L HMGB1 NEUROG3 NBEA NSUN6 ATF7IP RP11-295P9.13
